urothelial cell proliferation
Rattus norvegicus, Gene Ontology annotations

The multiplication or reproduction of urothelial cells, resulting in the expansion of a cell population. Urothelial cells make up a layer of transitional epithelium in the wall of the bladder, ureter, and renal pelvis, external to the lamina propria.

Identifier: GO:0050674
Parent terms: is a epithelial cell proliferation
Aspect: biological process
Evidence codes: IEA electronic annotation; ISO sequence orthology

Genes annotated directly (1):
- Fgf10 (fibroblast growth factor 10): involved in, IEA; ISO
